Organism: Homo sapiens
Source: Harmonizome dataset DisGeNET Gene-Phenotype Associations
Set type: phenotype
Association: gene-phenotype associations curated from genetic association studies
Measurement: genetic association by data aggregation from genome-wide association and other genetic association studies

Genes (2):
CHI3L1, PLA2G7

Set: Asthma
A chronic respiratory disease manifested as difficulty breathing due to the narrowing of bronchial passageways.. Tendency of the smooth muscle of the tracheobronchial tree to contract more intensely in response to a given stimulus than it does in the response seen in normal individuals. This condition is present in virtually all symptomatic patients with asthma. The most prominent manifestation of this smooth muscle contraction is a decrease in airway caliber that can be readily measured in the pulmonary function laboratory.|A form of bronchial disorder with three distinct components: airway hyper-responsiveness (RESPIRATORY HYPERSENSITIVITY), airway INFLAMMATION, and intermittent AIRWAY OBSTRUCTION. It is characterized by spasmodic contraction of airway smooth muscle, WHEEZING, and dyspnea (DYSPNEA, PAROXYSMAL).|A bronchial disease that is characterized by chronic inflammation and narrowing of the airways, which is caused by a combination of environmental and genetic factors resulting in recurring periods of wheezing (a whistling sound while breathing), chest tightness, shortness of breath, mucus production and coughing. The symptoms appear due to a variety of triggers such as allergens, irritants, respiratory infections, weather changes, excercise, stress, reflux disease, medications, foods and emotional anxiety. (Experimental Factor Ontology, EFO_0000270)
Link: https://www.disgenet.org/browser/0/1/0/C0856716
